Organism: Xenopus tropicalis
Source: Gene Ontology annotations
Aspect: biological process
Evidence codes: IBA biological aspect of ancestor; IEA electronic annotation; ISS sequence or structural similarity

Genes annotated directly (6):
- sh3bp4 (SH3-domain binding protein 4): acts upstream of or within, ISS
- atp13a2 (ATPase cation transporting 13A2): acts upstream of or within, IEA
- lmbrd1 (LMBR1 domain containing 1): acts upstream of or within, ISS | involved in, IBA
- lamtor5 (late endosomal/lysosomal adaptor, MAPK and MTOR activator 5): acts upstream of or within, ISS
- kics2 (chromosome 12 open reading frame 66KICSTOR subunit 2): involved in, IBA
- lamtor4 (late endosomal/lysosomal adaptor, MAPK and MTOR activator 4): acts upstream of or within, ISS

Further genes annotated to more specific terms (7):
- ap3d1 (adaptor related protein complex 3 subunit delta 1)
- gnptab (N-acetylglucosamine-1-phosphate transferase subunits alpha and beta)
- igf2r (insulin like growth factor 2 receptor)
- lamp2 (lysosomal-associated membrane protein 2)
- m6pr (mannose-6-phosphate receptor (cation dependent))
- scarb2 (scavenger receptor class B member 2)
- sorl1 (sortilin-related receptor, L(DLR class) A repeats containing)

GO term: protein localization to lysosome
A process in which a protein is transported to, or maintained in, a location within a lysosome.
Identifier: GO:0061462
Parent terms: is a protein localization to vacuole
Child terms with annotated genes: protein targeting to lysosome (6); neurotransmitter receptor transport, postsynaptic endosome to lysosome (1)
